Orofacial clefting-cardiac anomalies-facial dysmorphism syndrome
Homo sapiens, Orphanet rare diseases and associated genes

Identifier: ORPHA:660021
Parent terms: is a Orofacial clefting syndrome; is a Multiple congenital anomalies/dysmorphic syndrome-intellectual disability; is a Genetic multiple congenital anomalies/dysmorphic syndrome-intellectual disability

Associated genes (1):
- AMOTL1 (angiomotin like 1): disease-causing germline mutation(s), PMID:36751037
